Organism: Saccharomyces cerevisiae S288C
Source: Gene Ontology annotations
Aspect: biological process
Evidence codes: IEA electronic annotation; IGI genetic interaction

Genes annotated directly (2):
- PET9 (ADP/ATP carrier protein PET9): involved in, IGI with AAC3 PMID:1915842; IEA
- AAC3 (ADP/ATP carrier protein AAC3): involved in, IGI with PET9 PMID:1915842; IGI with AAC1 PMID:1915842; IGI with PET9 PMID:2165073; IEA

GO term: anaerobic respiration
The enzymatic release of energy from inorganic and organic compounds (especially carbohydrates and fats) which uses compounds other than oxygen (e.g. nitrate, sulfate) as the terminal electron acceptor.
Identifier: GO:0009061
Parent terms: is a cellular respiration
